Organism: Homo sapiens
Source: Enrichr library DisGeNET
Set type: genes associated with a disease
Resource: https://www.disgenet.org

Genes (60):
ANXA5, LAMP1, ERVK-19, TYROBP, IFIT1, HSPA5, IL6, ERVK-6, CTSL, PDCD6IP, PRKRA, TNF, IFNA1, GP2, NPC1, TOP1, CCL4L1, NUSAP1, IRF3, SOCS1, CCDC6, IFNA13, ERVW-1, TLR4, SLC25A19,
ERVK-11, DAG1, FOLR1, LTB4R, SARS1, IRF1, ARHGEF5, CCL5, PRDM6, RLN3, CPVL, LGALS1, VHLL, RILP, IFNG, IL4, CCL4, IL10, ERVK-20, HAVCR2, ROBO3, HLA-A, CLEC4G, NLRP7, OAS2,
MYOM2, TIMELESS, PLAAT4, CCL4L2, TIMD4, ALB, NEDD4, HAVCR1, RBBP6, TSG101

Gene list: Hemorrhagic Fever, Ebola
